# Flank Pain

Organism: Rattus norvegicus
Source: Rat Genome Database disease ontology annotations
Evidence codes: ISO sequence orthology

Pain emanating from below the RIBS and above the ILIUM.

Genes annotated directly (1):
- Pkd1 (polycystin 1, transient receptor potential channel interacting): ISO from ClinVar PMID:25741868

Identifier: DOID:9008507
Synonyms: Flank Pains; Left Flank Pain; Left Flank Pains; Right Flank Pain; Right Flank Pains
Parent terms: is a Pain
